Organism: Xenopus tropicalis
Source: Alliance of Genome Resources disease annotations
Evidence codes: IEA electronic annotation

Associated genes (1):
- setd2 (SET domain containing 2): implicated via orthology, IEA based on SETD2 (Hsa)

Disease: autosomal dominant intellectual developmental disorder 70
An autosomal dominant intellectual developmental disorder characterized by mild global developmental delay, moderately impaired intellectual disability with speech difficulties, and behavioral abnormalities that has material basis in a specific heterozygous missense mutation (R1740Q) in the SETD2 gene on chromosome 3p21.
Identifier: DOID:0061043
Synonyms: MRD70
Parent terms: is a autosomal dominant intellectual developmental disorder
